# positive regulation of immune system process

Organism: Danio rerio
Source: Gene Ontology annotations
Aspect: biological process
Evidence codes: IEA electronic annotation

Any process that activates or increases the frequency, rate, or extent of an immune system process.

Genes annotated directly (1):
- tyrobp (transmembrane immune signaling adaptor TYROBP): involved in, IEA

Further genes annotated to more specific terms (136):
mhc2d4b b2ml lacc1 fadd tlr8b si:ch73-160i9.1 fyna c9 ripor2 c3a.1 tirap tlr2 si:ch73-160i9.3 cfb si:dkey-42l23.5 plvapb abl1 nek7 vegfaa si:dkey-42l23.4 si:dkey-70p6.1 gpr183b sting1 klhl6 ambra1b
tlr9 rsad2 zdhhc1 stk39 c4 syk tlr5a illr3 si:dkey-211g8.1 nfam1 csf1ra sh2b2 tlr22 ezh2 fbxo38 c7b mhc2dhb cadm1a cgasa c6.1 il6r zdhhc5b tespa1 atad5b ddx46
si:dkey-10c21.1 si:ch211-180a12.2 mavs tlr4bb lgals8b zgc:153759 fpr1 nlrp1 myd88 fynb caspa tp53bp1 hspa4l mapk8b tmem64 mhc2dga tlr4ba cd79b mhc2d8.35a1 cnbpb masp1 prkcbb adam8b asap1a gnb1a
si:dkey-117a8.1 c1qc sash3 ecsit ltb4r2a nlrp3 stmp1 akirin2 masp2 brd4 lgals9l3 acod1 si:dkey-1h24.6 lta lgals8a si:dkey-42l23.7 c8b mhc2d8.35b2 ninj1 chadla dock8 opa1 mhc2d8.46a tlr4al asap1b
gpr183a cmklr2 cmklrl2 runx1 tlr20f mhc2dbb cd79a c5ar1 tlr21 b2m c7a cd40lg caspb cmklr1l1 si:ch211-171h4.6 pycard slc39a6 zmp:0000001006 c6.2 supt5h il15l siva1 bcl6aa colec11 ambra1a
nod1 trim33l lats2 tlr20.2 zdhhc5a parp9 si:ch1073-280e3.1 rnf185 si:dkey-224b4.5 rasgrp4 kmt5b

Identifier: GO:0002684
Synonyms: up regulation of immune system process; up-regulation of immune system process; upregulation of immune system process
Parent terms: is a regulation of immune system process; is a positive regulation of biological process
Regulates: positively regulates immune system process
Child terms with annotated genes: positive regulation of leukocyte migration (15); positive regulation of leukocyte activation (23); positive regulation of immune effector process (12); positive regulation of immune response (110); positive regulation of hemopoiesis (8)
